Relations of Homo sapiens DACH2 in MSigDB transcription factor motif sets, through Pathway Commons

DACH2 has its expression controlled by CUX1; NKX2-1; RUNX2; SMAD1; SMAD4; STAT5A; STAT6; ZEB1.